Gene set: BUPARLISIB HYDROCHLORIDE
Species: Homo sapiens
Database: Harmonizome dataset DGIdb Drug Targets 2026
Link: https://dgidb.org/results?searchType=drug&searchTerms=BUPARLISIB HYDROCHLORIDE
Set type: drug
Association: protein-drug associations by data aggregation and curation
Measurement: association by data aggregation

Genes (10):
PIK3R6 PIK3R4 PIK3R5 PIK3R3 PIK3R2 PIK3R1 PIK3CD PIK3CB PIK3CG PIK3CA
